Sensory neuron, Pluripotent stem cell
Homo sapiens, CellMarker 2.0

Papers: Comparison of induced neurons reveals slower structural and functional maturation in humans than in apes. eLife 2021 (PMID 33470930)
Tissue: Pluripotent stem cell
Condition: normal

Marker genes (11):
- ISL1 (ISL LIM homeobox 1): experiment (PMID 33470930)
- NTRK2 (neurotrophic receptor tyrosine kinase 2): experiment (PMID 33470930)
- SSTR2 (somatostatin receptor 2): experiment (PMID 33470930)
- PIEZO2 (piezo type mechanosensitive ion channel component 2): experiment (PMID 33470930)
- TAC1 (tachykinin precursor 1): experiment (PMID 33470930)
- SCN9A (sodium voltage-gated channel alpha subunit 9): experiment (PMID 33470930)
- GAL (galanin and GMAP prepropeptide): experiment (PMID 33470930)
- POU4F1 (POU class 4 homeobox 1): reported as BRN3A; experiment (PMID 33470930)
- PHOX2B (paired like homeobox 2B): experiment (PMID 33470930)
- FGF3 (fibroblast growth factor 3): experiment (PMID 33470930)
- PRPH (peripherin): experiment (PMID 33470930)
